ZNF691 (zinc finger protein 691)
Homo sapiens, ChEA3 tissue library, retina

Content: genes co-expressed with the factor in samples of this tissue

Co-expressed genes (300):
TMEM216, ASTE1, PPOX, RPL7, SETDB1, CREB3L4, THYN1, ZKSCAN4, YAE1, CZIB, TMEM218, ING4, RPL30, RPS24, ZNF32, RPL5, AGER, ZBTB5, RP4-635E18.9, ATXN7L2, BUD13, GPHRB, MTERF3, EIF2B5, ZNF3,
SMIM20, CYP2R1, ZFP69, HNRNPA1L2, TAF11, RPL22, MSTO2P, ZNF202, CLK2, RP11-168A11.4, PUS3, C1orf50, USP21, AC024937.6, RBM4B, ARMH1, CD27, MRPS31, RPL35A, RPS3A, METTL18, ZNF212, LYSMD1, ZSCAN9, ADGRA3,
POLR1H, ZBTB26, ZSCAN16, PTGES3P2, DNALI1, PPIEL, RSPH9, RPL37A, GNPAT, RPL11, RBM4, RP11-408P14.1, RPS23, MTERF2, DYNLT2, AC068134.10, MPRIPP1, ACRBP, AC011290.5, ZNF322, GALT, DXO, RP4-657E11.10, PMS2P1, RPS27,
HARS2, ACTR8, RPSAP41, ZBTB9, RP11-529F4.1, RPL6, RP4-777O23.3, WDCP, KRABD1, ZNF189, ABCA11P, AC069282.6, AGAP4, ZNF22, GPR27, TMEM42, ZSCAN21, TRIM60P18, MED7, DYNLT2B, RPS6, AADAT, PRUNE1, ZSCAN26, IL17RB,
RFESD, AC093838.4, ZKSCAN7, MARCKSL1, RP11-62J1.3, STX18, COMMD3, FAR2P3, RP9, MAPK15, PAN2, EIF3EP1, SLC35A1, AP4M1, GSTA4, HADH, WDR6, ZBTB39, GCK, CNKSR1, TRIM45, DYNLT1, RPS27A, RP11-562I5.1, EIF3E,
RNF5, CRIP3, ALX3, ZNF140, NRARP, RP11-949J7.8, ZBTB12, RP4-740C4.5, RP11-611L7.2, RPL32, GPR19, SEPHS1, PLPP5, COPS5, PPWD1, NPRL2, METAP1D, TSTD2, PEX11B, TMEM81, RPL24, RP11-453E17.3, FSAF1, MRPS31P4, MBD4,
CCDC167, BEST4, SS18L2, DCTN4, DHX15, ANAPC4, NFRKB, ACAD8, DTX4, CDH12P2, RP11-488L18.3, ZNF251, IQCB1, ZNF300, AASDHPPT, SIRT4, PCDHB15, ZNF692, MEX3A, RBM45, PTMA, WDR48, C8orf44, CUZD1, EEF1G,
NUDT5, PURG, DEUP1, MARCHF8, ADAM1A, AC008810.1, AL135745.1, RP11-488L18.6, ZNF248, PIGF, VDAC3, GFOD3P, ZNF311, OSGEPL1, ANKRD49, ADHFE1, IP6K2, CYP4F25P, APEX1, ASPRV1, ZBED8L, TTC4, MEAF6, UQCC6, ZNF512,
ELMOD2, ZBED8, TRAM1L1, TMEM254, CNIH2, AGAP6, SHLD3, NPR2, NEK3, ELP1, SMARCD1, KDM1A, RPS4XP16, PRTFDC1, RP11-136C24.3, VCPKMT, BCS1L, ZDHHC11, PPP2R3C, ANKRA2, RPS13, AAAS, VPS72, HMGB1P35, RP11-574K11.31,
RPL34, ERCC3, CYP2C8, EFCAB7, RFXAP, NARS2, CFAP100, PHOSPHO2, RPL14, MST1, EIF3H, RP3-382I10.3, VPS45, RP11-974F13.1, TMEM198B, WDR19, SLC35E2B, ING3, WDR75, PRSS42P, TMEM69, RP11-79D8.2, SRSF8, POLR2B, TEKT2,
C2orf68, CCT6A2P, ZFTA, RP3-382I10.7, SPATA24, UBE2E3, ZNF572, MMP21, MRPS25, CTAGE7P, RALGDS, FHIP1B, SMARCC1, PDCL3P4, CCDC34, ACTL6A, ZFP62, IQCC, RBIS, CCT6A3P, ARL9, ITFG2, RAMACL, FAM241B, RBM5,
CCL27, SMARCAD1, MED30, DALRD3, RP4-665N4.4, PMPCB, EXOSC9, RP11-108M9.5, CAVIN4, GNAQP1, MAML1, SEPSECS, MAB21L1, ZHX1-C8orf76, MAP6D1, ZNF84, NBPF12, RAF1, LMO1, SVBP, RP11-281O15.7, LDAH, NSUN6, DCAF12, ZNF454
